# larval antennal lobe glomerulus 67b

Organism: Drosophila melanogaster
Source: Alliance of Genome Resources curated wild-type expression

Glomerulus 67b is located along the ventral edge of the larval antennal lobe (LAL). It lies immediately lateral to glomerulus 74a, and medial to glomerulus 30a. It is innervated by an axon from the larval olfactory receptor neuron Or67b (Masuda-Nakagawa et al., 2009).

Genes expressed here (1):
- Or67b (Odorant receptor 67b): (larval stage, in situ reporter) PMID:19502424

Identifier: FBbt:00100406
Parent terms: is a embryonic/larval antennal lobe glomerulus
